Transcription factor: ETV3L (ETS variant transcription factor 3 like)
Species: Homo sapiens
Database: ChEA3 tissue library, other lower GI
Content: genes co-expressed with the factor in samples of this tissue

Co-expressed genes (300):
RP11-529G21.3, CSF3, CICP19, RPS26P4, LILRA3, ACTG1P14, CXCL6, SDHDP1, OR51A1P, IL1B, OR2BH1P, AC079325.6, PTX3, IL24, PHB1P10, GPR84, IL1RN, CXCL1, MTND6P10, IL1A, SLAMF1, THBS1, TERF1P1, VPS25P1, RPS23P9,
LILRA5, PPP1R17, ALOX5AP, ITGA5, NAMPTP3, PDE1B, CCL20, PI15, ADAMTS4, OFD1P7Y, SELP, CTD-2192J16.24, HK2P1, RP11-463C8.4, ICAM1, IRAK2, RPL23AP96, RPSAP7, TNFRSF1B, RP11-120K18.3, ADAM8, RP11-41L14.1, MYO1G, CXCL8, PTGS2,
OR2P1P, HSPA6, SERPINE1, ADGRE1, NAMPTP1, CHST15, ADGRG3, BSPH1, GNA15, IL6, SNX33P1, OR5AM1P, FAM166AP7, PLA2G2F, RP11-97C18.1, OR5BN2P, HSPA1B, RP11-285M22.2, LILRB2, MMP1, TNFRSF6B, OR1AA1P, CST9, SDR42E1P5, RP11-583F24.6,
CT45A5, HNRNPFP1, RP11-186O14.7, OR4L1, OR5M13P, AC007064.29, AC016694.2, BNIP3P2, COTL1P1, GCNT1P5, MTCYBP1, MTCYBP20, OR10AG1, OR10U1P, OR2Y1, OR5BE1P, RP11-26C10.1, RP11-655G22.2, OR11K2P, OR5F1, RP11-107P7.2, RP11-646J21.7, CSF2, CTB-1144G6.5, OR10R3P,
CTD-2057J6.2, STSP1, MAGEB5, RP11-769N21.2, RP11-6B19.3, RP11-696N14.3, NPAP1P6, HNRNPDP2, MSANTD2P1, SLC25A6P1, UBE2V1P3, HIGD1AP10, FPR2, MTND5P32, MTATP6P14, BCL2A1, RP11-25C15.1, EI24P1, NPM1P28, PTGES, NLRP3, RNF10P1, ADORA2A, OR10D5P, NF1P11,
RP11-61K20.1, OR2W5, MRPS21P2, SRGN, HSPA7, CCL2, PLAU, HCK, AP000860.2, TGIF1P1, SOCS3, RP11-447E20.1, PHC2, OR7E43P, IL3RA, PRPS1P1, PFKFB3, RP11-384C12.1, DUX4L33, VWFP1, CD53, RP11-159J3.1, RPS27P14, MAPK6P4, OR52E8,
RHOT1P3, PIK3AP1, LYPLA1P3, CH25H, RP11-436P7.2, RP11-925D8.3, CETN1, RPS26P34, TREM1, E2F4P1, PLLP, JAK3, RP1-305G21.1, H2AC18, KIR3DL3, RPL41P2, RP11-47G11.2, MTND2P15, OR4F1P, RP11-313I2.5, SLA, CCN4, OR7E1P, GPATCH11P1, TEX19,
RP11-385M4.3, MCEMP1, NANOGP10, FTH1, DRAXINP1, MIPEPP2, EEF1A1P34, DLL4, PLAUR, SERPINE2, FGR, CD14, MCAM, LILRA1, NACAP2, MIMS3P, CD93, NFKBIA, LRRC25, OR10K1, OR4C3, PIK3R5, GALNT18, IL11, MTCO2P18,
PPIAP3, KRT18P45, CSF3R, TRIM60P13, SLC43A3, TAB3P1, CXCL3, RPSAP68, HBEGF, DENND3, NFKB2, CTD-3187F8.7, ALDOA, KRTAP4-5, CCL3L3, SLC2A3, SIRPA, ALOX5, AD000091.3, PUDPP1, ENO1, IL4R, OR2AF1P, XIRP1, NIPAL4,
RP1-229K20.5, AQP9, KRT3, RP11-557C9.1, RP11-395L14.17, ITGAX, SELE, SFPQP1, PREX1, FTH1P7, CXCL2, S1PR1, PNRC1, RBM22P1, AC016708.2, PDPN, TNFAIP6, RP11-692C24.3, ITPRIP, ASNSP1, RP11-310A13.2, RP5-1009N12.1, FPR1, TNFAIP3, MTND3P12,
ADGRE3, C1QL2, PTAFR, TLR2, IRAK3, CSF2RB, KRTAP4-6, OR2L3, ITGAM, RP11-558F24.2, RANP1, ITPKB, GLDCP1, RP11-335F8.2, ENO2, TNIP1, PLEKHO2, RP11-104C4.4, CTD-2266L18.1, CDC27P2, TNC, IL22, EBI3, ACKR3, PRDX2P2,
ELK2AP, ADAM24P, MARCHF3, PLEK, SAMSN1, FRG2JP, NOC2LP2, H4C11, CCL19, RPS4Y2, C3AR1, DENND5A, CFB, FEM1AP1, SLC8A3, RPL7AP57, HSPG2, IFNGR2, SQOR, IGSF9B, STAT5A, POPDC2, ITGB2, TSEN2P1, IFNWP5
